# familial hypocalciuric hypercalcemia 3

Organism: Drosophila melanogaster
Source: Alliance of Genome Resources disease annotations
Evidence codes: IEA electronic annotation

A familial hypocalciuric hypercalcemia that has material basis in heterozygous mutation in the AP2S1 gene on chromosome 19q13.

Associated genes (1):
- AP-2sigma (Adaptor Protein complex 2, sigma subunit): implicated via orthology, IEA based on AP2S1 (Hsa)

Identifier: DOID:0060702
Synonyms: AP2S1-RELATED CONDITION; familial benign hypercalcemia, Oklahoma type; familial benign hypercalcemia, Oklahoma variant; familial benign hypercalcemia, type III; familial hypocalciuric hypercalcemia type 3; familial hypocalciuric hypercalcemia type III
Parent terms: is a familial hypocalciuric hypercalcemia
